GO term: post-embryonic camera-type eye development
Species: Mus musculus
Database: Gene Ontology annotations
Description: The process occurring during the post-embryonic phase whose specific outcome is the progression of the camera-type eye over time, from its formation to the mature structure.
Identifier: GO:0031077
Synonyms: post-embryonic camera-style eye development
Parent terms: is a camera-type eye development; part of post-embryonic development
Child terms with annotated genes: post-embryonic camera-type eye morphogenesis (6)
Aspect: biological process
Evidence codes: IMP mutant phenotype

Genes annotated directly (5):
- Klf4 (Kruppel-like transcription factor 4 (gut)): acts upstream of or within, IMP (results in development of cornea epithelium) PMID:17060454; IMP (results in development of cornea stroma) PMID:17060454; IMP (results in development of cornea endothelium) PMID:17060454
- Bcl11b (B cell leukemia/lymphoma 11B): acts upstream of or within, IMP (results in development of eye) PMID:12717433
- Fzd5 (frizzled class receptor 5): acts upstream of or within, IMP PMID:18791178 | involved in, IMP PMID:18832390
- Vegfa (vascular endothelial growth factor A): acts upstream of or within, IMP PMID:10229225
- Krtap21-1 (keratin associated protein 21-1): acts upstream of or within, IMP PMID:17151017

Further genes annotated to more specific terms (6):
Bak1, Bax, Flt1, Hmgn1, Kdr, Mir23a
